primary ciliary dyskinesia 24
Drosophila melanogaster, Alliance of Genome Resources disease annotations

A primary ciliary dyskinesia that is characterized by autosomal recessive inheritance with sinopulmonary infection and subfertility and has material basis in homozygous or compound heterozygous mutation in the RSPH1 gene on chromosome 21q22.

Identifier: DOID:0110628
Synonyms: CILD24; CILIARY DYSKINESIA, PRIMARY, 24, WITHOUT SITUS INVERSUS; RSPH1-RELATED CONDITION
Parent terms: is a primary ciliary dyskinesia
Evidence codes: IEA electronic annotation

Associated genes (1):
- Rsph1 (Radial spoke head protein 1): implicated via orthology, IEA based on RSPH1 (Hsa)
